Phenotype: metal resistance: decreased (potassium)
Species: Candida albicans SC5314
Database: Candida Genome Database phenotype annotations
Parent terms: is a metal resistance: decreased

Genes whose perturbation gives this phenotype (1):
- PTC4 (type 2C protein phosphatase): null, homozygous diploid, classical genetics PMID:20014041
